# Tai Forest ebolavirus minor nucleoprotein (gene: VP30)

Organism: Homo sapiens
Source: Enrichr library Virus-Host PPI P-HIPSTer 2020
Set type: human proteins that interact, or are predicted to interact, with a virus or viral protein
Resource: http://phipster.org/

Genes (24):
PLS3 NPM1 SFN CDK2 SRC YWHAE EP300 HSPA4 CSNK2A1 GRB2 YWHAB YWHAG ESR1 APP ATM YWHAZ BAG3 UBC RAD23B YWHAH UBD NEDD8 STAT3 YWHAQ
